Organism: Mus musculus
Source: Alliance of Genome Resources disease annotations
Evidence codes: IEA electronic annotation

Associated genes (5):
- A2m (alpha-2-macroglobulin): implicated via orthology, IEA based on A2M (Hsa)
- Cat (catalase): marker via orthology, IEA based on CAT (Hsa)
- Flt1 (FMS-like tyrosine kinase 1): marker via orthology, IEA based on FLT1 (Hsa)
- Map3k8 (mitogen-activated protein kinase kinase kinase 8): marker via orthology, IEA based on MAP3K8 (Hsa)
- Pdgfb (platelet derived growth factor subunit B): marker via orthology, IEA based on PDGFB (Hsa)

Further genes annotated to more specific terms (1):
- Pdgfrb (platelet derived growth factor receptor, beta polypeptide)

Disease: background diabetic retinopathy
This is the earliest stage of diabetic retinopathy, which involves damaged blood vessels in the retina beginning to leak extra fluid and small amounts of blood into the eye.
Identifier: DOID:13208
Synonyms: BDR; non proliferative diabetic retinopathy; nonproliferative diabetic retinopathy; NPDR
Parent terms: is a diabetic retinopathy
Child terms with annotated genes: severe nonproliferative diabetic retinopathy (1)
